Organism: Caenorhabditis elegans
Source: Gene Ontology annotations
Aspect: biological process
Evidence codes: IBA biological aspect of ancestor

Genes annotated directly (1):
- dhps-1 (Deoxyhypusine synthase): involved in, IBA

Further genes annotated to more specific terms (2):
smd-1 spds-1

GO term: spermidine metabolic process
The chemical reactions and pathways involving spermidine, N-(3-aminopropyl)-1,4-diaminobutane.
Identifier: GO:0008216
Synonyms: spermidine metabolism
Parent terms: is a polyamine metabolic process
Child terms with annotated genes: spermidine biosynthetic process (2)
